# fermentative growth: increased

Organism: Saccharomyces cerevisiae S288C
Source: Saccharomyces Genome Database phenotype annotations

Growth while utilizing a fermentable carbon source.

Genes whose perturbation gives this phenotype (4):
- RPI1 (Rpi1p): overexpression, classical genetics PMID:19678848
- ATG32 (mitophagy protein ATG32): null, homozygous diploid, during production of normal sake PMID:24271183
- SMT3 (SUMO family protein SMT3): overexpression, homozygous diploid, medium containing a complex mix of fermentation inhibitors, the lag phase of growth is shortened PMID:25359478
- RCK1 (putative serine/threonine protein kinase RCK1): overexpression, classical genetics PMID:30615911

Further genes annotated to more specific terms (4):
XYL2 SOR1 MAL62 SOR2

Child terms with annotated genes: fermentative growth: increased (xylose) (3); fermentative growth: increased (maltose) (1)
